TRNA Aminoacylation (GO:0043039)
Homo sapiens, Enrichr library GO Biological Process 2026

Set type: genes annotated to a Gene Ontology biological process
Resource: http://www.geneontology.org/

Genes (28):
YARS2 MARS2 GATC AIMP2 RARS1 WARS2 AIMP1 RARS2 IARS1 EPRS1 VARS1 QARS1 FARS2 LARS1 IARS2 GATB MARS1 KARS1 NARS1 GARS1 HARS1 LARS2 EEF1E1 HARS2 QRSL1
AARS1 DARS1 DARS2
